# ZIM2 (zinc finger imprinted 2)

Organism: Homo sapiens
Source: ChEA3 tissue library, hematopoietic
Content: genes co-expressed with the factor in samples of this tissue

Co-expressed genes (300):
MRPS31P2, BTF3L4P3, ABHD6, FIG4, PIGM, RPL23AP20, NPIPB7, TPT1P11, KCNJ5-AS1, OBSL1, AC073310.4, ATP11C, CTD-2583A14.1, MSX2, VPS8, STX17, DESI2, RPL6P7, ATP13A1, RNF103, PPP1R9A, RP3-382I10.3, NT5C3AP1, DUSP5, C5orf22,
SMPDL3B, RP11-8J23.1, RP11-397A15.4, OR7E29P, IGF2BP3, THEM6, AC007394.3, ZNF735, FGF9, RP4-535B20.2, IFITM9P, PMS2P10, FBXL4, RP11-126M14.1, TEC, AC008427.2, CTD-2515H24.1, SCLT1, RP13-104F24.1, SLC71A2, OFD1P6Y, EAF2, RPS3AP50, ZNF620, RP5-837I24.5,
RP11-356I18.1, CCDC22, RPS7P10, AGGF1P8, ROBO3, TRAPPC9, RP11-390F4.2, EGLN3, PPIL3, DEDD, RP11-192C21.1, RP11-419C5.2, FAM216A, CUL4B, HSPE1P14, RPS24P18, ZNF860, MTND4LP5, SERBP1P5, HOXA5, CH507-42P11.1, CLSTN1, RNF5, RP11-481E4.1, RALYL,
TTBK2, EMC8, PTPN22, BMP1, CBX3P1, ZNF324, SVIL, NKAPL, WBP1, RTL8B, RCE1, CSTF3, KRTAP5-5, CENPVL1, RP11-141O19.1, TBCAP1, RP11-42D20.1, PSMB9, PRDM6, RPL23AP59, FAM238B, GS1-115G20.2, KRTAP5-7, MSX2P1, UBE4A,
AK6, FKBP15, PTAFR, RP11-177A2.5, GCOM1, RPL23AP12, RP11-6J24.3, AC097713.5, GSKIP, BPHL, ZHX3, SLC39A13, OR2L6P, TNFRSF13B, DPRXP1, ALG10, HNRNPA1P32, ZNF23, BMS1P7, SMYD3, PEX13, AC007395.4, IFT140, SLC7A13, B3GNT2,
EYA3, MAPK3, RP3-445O10.1, PARD3, RP11-745I13.1, RFXANK, CTD-2583A14.9, LAMTOR5, RP11-45P15.2, RPL9P3, DPY19L1P1, SPSB4, RP11-382B18.5, RP11-415I12.1, RP11-134E15.2, ATP6V1A, CTD-2194F4.2, RGS13, ARPC3P5, RPSAP10, PEG3, IMMP2L, ZNF263, BTNL8, RPS4XP9,
MAGEA10, RPL21P67, ZNF195, PCSK2, NRIP1, RP5-1120P11.4, KCNIP3, FDX2, DBP, RPS15AP17, TMEM38A, TNFSF15, MTCYBP22, PRUNE2, THAP12, RPL23AP69, CCDC32, ATP5PDP1, SF3B3, MPV17L2, RPS3AP43, RP11-435F17.3, WDR87, ABHD15, DIS3,
PIWIL2, RPS7P2, STAG2, ZNF33B, PSMC1P4, RP11-379B18.1, RP11-209A2.1, NT5C3A, RP4-641G12.3, RRM2B, SETD1B, FBXO28, SDAD1, NEK5, NPM1P51, AFG3L2, UQCC3, ADGRG6, ANKRD20A11P, RP11-549B18.3, PPP1R2P10, RPS15AP40, TC2N, NME8, HDHD2,
EEF1A1P28, URGCP, LRP12, RPL21P23, DDX24, NIPAL2, SIRT2, TMEM18, CHCHD2P2, SPATA2, ALDH1L1, PIK3CB, FOXRED2, MRPL36, PSMC1P9, SYNC, RP11-613H2.2, SPDYE10, NME3, LAS1L, ALDH1B1, RRAGA, HSD17B10, MT-CO3, MTM1,
RFPL3, DCLRE1A, WDR6, RP11-566K19.12, POLRMT, PXMP2, RAD51D, RPL15P1, CYP20A1, RP5-1073F15.1, ANGPT1, NR1D1, LRFN1, CLEC1A, RP11-255I10.1, GPRC5C, RP11-558O12.1, FGFR4, RPP38, C10orf95, RPS4XP19, ANKH, RP11-12M9.3, ANO8, RP11-366M4.17,
CTD-2063L20.1, ARK2C, YAF2, MBOAT2, TRIM71, RP11-51F16.8, AC073551.1, MTCYBP4, MMAB, SLC5A12, WDR82P1, FUBP3, CELF2, RPL39P5, PARP4P3, GDF5, TMEM209, CGGBP1, CTC-554D6.1, RPS4XP22, HLTF, TVP23CP1, LYRM4, PITHD1, CAMLG,
AC007318.5, RPS4XP3, HAUS7, PMS2P7, GDF11, FAM30C, AHSA2P, PFKFB2, RANBP9, SIGLECL1, NENF, IRAK1BP1, TAOK3, MAP3K7, RPS4XP11, NLGN1, ATF4P4, AMMECR1L, POLR2B, METTL21EP, NAT16, GNAI1, NFU1, EFCAB13, CH17-12M21.1
